Gene list: PMC5929409 F4a
Species: Homo sapiens
Database: Enrichr library PFOCR Pathways 2023
Study: PMC5929409
Set type: genes read from a pathway figure of a published paper
Resource: https://pfocr.wikipathways.org/

Genes (24):
- ANXA2 (annexin A2)
- BMP2 (bone morphogenetic protein 2)
- BMPR2 (bone morphogenetic protein receptor type 2)
- DDR2 (discoidin domain receptor tyrosine kinase 2)
- ELF3 (E74 like ETS transcription factor 3)
- FADD (Fas associated via death domain)
- FGF18 (fibroblast growth factor 18)
- FGF2 (fibroblast growth factor 2)
- FGFR3 (fibroblast growth factor receptor 3)
- HDAC3 (histone deacetylase 3)
- MMP9 (matrix metallopeptidase 9)
- NOS2 (nitric oxide synthase 2)
- P2RX7 (purinergic receptor P2X 7)
- RUNX2 (RUNX family transcription factor 2)
- S100A8 (S100 calcium binding protein A8)
- S100A9 (S100 calcium binding protein A9)
- SMAD4 (SMAD family member 4)
- SMAD6 (SMAD family member 6)
- SOX9 (SRY-box transcription factor 9)
- SP7 (Sp7 transcription factor)
- TGFBR2 (transforming growth factor beta receptor 2)
- TLR2 (toll like receptor 2)
- TLR4 (toll like receptor 4)
- WNT3A (Wnt family member 3A)
